Gene set: Ectromelia virus ERPV RNA polymerase 147 subunit
Species: Homo sapiens
Database: Enrichr library Virus-Host PPI P-HIPSTer 2020
Set type: human proteins that interact, or are predicted to interact, with a virus or viral protein
Resource: http://phipster.org/

Genes (34):
- BRCA1 (BRCA1 DNA repair associated)
- CDK2 (cyclin dependent kinase 2)
- CUL3 (cullin 3)
- ELAVL1 (ELAV like RNA binding protein 1)
- ESR1 (estrogen receptor 1)
- FN1 (fibronectin 1)
- HSPA4 (heat shock protein family A (Hsp70) member 4)
- NPM1 (nucleophosmin 1)
- POLR2B (RNA polymerase II subunit B)
- POLR2J (RNA polymerase II subunit J)
- POLR2J2 (RNA polymerase II subunit J2)
- POLR3A (RNA polymerase III subunit A)
- POLR3H (RNA polymerase III subunit H)
- PTK2 (protein tyrosine kinase 2)
- PTK2B (protein tyrosine kinase 2 beta)
- RAD23B (RAD23 nucleotide excision repair protein B)
- RB1 (RB transcriptional corepressor 1)
- RBL1 (RB transcriptional corepressor like 1)
- RBL2 (RB transcriptional corepressor like 2)
- SQSTM1 (sequestosome 1)
- SRC (SRC proto-oncogene, non-receptor tyrosine kinase)
- STAT1 (signal transducer and activator of transcription 1)
- SUMO2 (small ubiquitin like modifier 2)
- SYNC (syncoilin, intermediate filament protein)
- UBC (ubiquitin C)
- UBD (ubiquitin like modifier D)
- VCAM1 (vascular cell adhesion molecule 1)
- VCP (valosin containing protein)
- YWHAB (tyrosine 3-monooxygenase/tryptophan 5-monooxygenase activation protein beta)
- YWHAE (tyrosine 3-monooxygenase/tryptophan 5-monooxygenase activation protein epsilon)
- YWHAG (tyrosine 3-monooxygenase/tryptophan 5-monooxygenase activation protein gamma)
- YWHAH (tyrosine 3-monooxygenase/tryptophan 5-monooxygenase activation protein eta)
- YWHAQ (tyrosine 3-monooxygenase/tryptophan 5-monooxygenase activation protein theta)
- YWHAZ (tyrosine 3-monooxygenase/tryptophan 5-monooxygenase activation protein zeta)
